# itd

Organism: Homo sapiens
Source: Harmonizome dataset GeneRIF Biological Term Annotations
Set type: biological term
Association: gene-biological term associations from literature-supported statements describing functions of genes
Measurement: association by literature curation

Genes (8):
HOXC13, PAK1, ENPP2, HCLS1, PTPRJ, NUP98, EZR, FLT3
